Nfib (nuclear factor I/B) (part 4 of 4)
Mus musculus, UniBind robust binding sites

Method: ChIP-seq peaks with a well-placed motif match, within 1000 bases of a transcription start site; from most of the collection's experiments

Genes with a site, most supported first, continued:
Ino80b, Rtkn, Mthfd2, Gm43890, Mob1a, Bola3, Tet3, B230319C09Rik, Dguok, Vax2, Vax2os, Ankrd53, 1700124L16Rik, Tex261, Nagk, Paip2b, Gm44127, Cyp26b1, Gm43957, Spr, Sfxn5, Noto, Cct7, Pradc1, Tprkb,
Nat8f1, Gm7542, Dusp11, 4930553P18Rik, Gm44089, Tgfa, Timcc, Snrpg, Pcyox1, Tia1, C87436, Pcbp1, 1600020E01Rik, Asprv1, Mxd1, Anxa4, Aak1, 2610306M01Rik, Gm44152, Gfpt1, Gm44418, Gm44414, Aplf, E230015B07Rik, Cnbp,
ENSMUSG00000107798, Copg1, Hmces, Gm26636, H1f10, Gm5577, ENSMUSG00000106591, Rab7, Rpn1, Ruvbl1, Mgll, ENSMUSG00000097730, Gm43937, Abtb1, Gm15612, Gm44207, Chchd6, Chst13, Zxdc, Gm44421, Aldh1l1, Iqsec1, Nup210, Hdac11, Fbln2,
Wnt7a, ENSMUSG00000108804, Xpc, Lsm3, Gm45218, Ccdc174, Gm44712, Nr2c2, Prickle2, Adamts9, ENSMUSG00000045095, Lrig1, 4930511E03Rik, Suclg2, Eogt, Gm44065, Tmf1, Uba3, Arl6ip5, Frmd4b, ENSMUSG00000107614, Gm20705, Gm33201, ENSMUSG00000107558, Rybp,
Gm23234, Gm43953, Pdzrn3, Chl1, Trnt1, Setmar, Sumf1, ENSMUSG00000107458, Bhlhe40, 0610040F04Rik, Arl8b, Edem1, Lmcd1, Oxtr, ENSMUSG00000083443, Srgap3, Gm44081, Thumpd3, Gm43868, Setd5, Gt(ROSA)26Sor, Mtmr14, Brpf1, Gm43935, Ogg1,
Gm15492, Gm43928, Il17re, Il17rc, Creld1, Emc3, Fancd2, Brk1, Vhl, Tatdn2, Atg7, Vgll4, Tamm41, Mkrn2, Tmem40, Rpl32, Snora7a, Mbd4, Ift122, Tmcc1, Depp1, Rassf4, Tmem72, Cxcl12, ENSMUSG00000107434,
Hnrnpf, Gm43863, Csgalnact2, Ret, Bms1, Zfp248, Ankrd26, Dcp1b, Fbxl14, Erc1, Wnk1, Kdm5a, Gm4651, Pex26, Tuba8, Usp18, Iqsec3, M6pr, Phc1, Aicda, Apobec1, Necap1, C1rl, Lpcat3, Phb2,
Emg1, Mir200c, Mir141, Gm15884, Ptpn6, Grcc10, Rnu7, Atn1, Gm45234, Eno2, Lrrc23, Tpi1, Cdca3, Usp5, P3h3, Pianp, Chd4, Mir7045, Gapdh, Mrpl51, Ncapd2, ENSMUSG00000030337, Ltbr, Scnn1a, ENSMUSG00000101191,
Cd9, ENSMUSG00000101162, Ntf3, Ndufa9, Rad51ap1, Ferry3, Tigar, Parp11, ENSMUSG00000076327, Gm19065, Tead4, Rhno1, Gm44371, Foxm1, Fkbp4, Gm10069, Stambp-ps1, Clec2d, 2310001H17Rik, Gm47861, Gabarapl1, ENSMUSG00000097675, Ybx3, Smim10l1, Lrp6,
Borcs5, Dusp16, Crebl2, Gpr19, 2810454H06Rik, Cdkn1b, Lockd, Hebp1, Fam234b, Emp1, Gm6728, H2aj, ENSMUSG00000105415, Wbp11, BC049715, Mgp, Rerg, Eps8, Dera, Mgst1, Pik3c2g, Plekha5, Aebp2, Gm44013, Pyroxd1,
ENSMUSG00000107839, C2cd5, Etnk1, Gm43909, Bhlhe41, Tmtc1, Caprin2, Ndufa3, Cnot3, ENSMUSG00000085039, Leng1, Gm15929, Tsen34, Mboat7, Rps9, Eps8l1, Gm15494, Gm15873, Ppp6r1, Gm44878, Hspbp1, Kmt5c, Isoc2b, Isoc2a, Zfp628,
Ssc5d, Sbk2, Zfp579, Zfp524, Fiz1, Gm44973, Zfp865, Zfp580, Epn1, Zfp787, Gm45841, Gm36371, Zfp444, Zfp667, Zfp78, Peg3, Usp29, ENSMUSG00000098657, Zfp418, Clcn4, Mir5620, Zfp606, Zscan18, ENSMUSG00000109594, Zfp128,
Rps5, Rnf225, Gm26325, Zfp324, Trim28, Chmp2a, Ube2m, Lig1, Zswim9, Nop53, ENSMUSG00000093249, Bicra, Napa, Kptn, Dhx34, Inafm1, Ccdc9, Bbc3, Sae1, Arhgap35, Gm44589, Ap2s1, Slc1a5, Prkd2, Dact3,
9330104G04Rik, Gng8, ENSMUSG00000108671, Calm3, Ppp5c, Hif3a, Mypop, ENSMUSG00000074355, Irf2bp1, Dmpk, Fbxo46, Eml2, Mir330, Opa3, ENSMUSG00000089636, Vasp, Ercc1, Ercc2, Klc3, Ckm, A930016O22Rik, Gm23099, Nkpd1, Ppp1r37, Relb,
Clptm1, Tomm40, Nectin2, Bcam, Gm26600, Cblc, Gm16174, Gm16184, Pvr, ENSMUSG00000090075, Zfp180, Zfp112, Zfp235, Zfp108, Zfp428, Irgq, Gm53033, Xrcc1, Phldb3, Lypd3, Rps19, Arhgef1, Rabac1, Zfp574, Pou2f2,
ENSMUSG00000108523, Dedd2, Gsk3a, Erf, Cic, Pafah1b3, 4732471J01Rik, Lipe, Dmac2, Bckdha, Exosc5, Ccdc97, Hnrnpul1, Cyp2s1, Gm46015, ENSMUSG00000091233, Cyp2b10, Egln2, Rab4b, Snrpa, Actmap, Itpkc, Numbl, ENSMUSG00000084974, Ltbp4,
Sertad3, Sertad1, Prx, ENSMUSG00000087371, Pld3, 2310022A10Rik, Zfp607b, Zfp780b, Zfp850, Fcgbp, Dyrk1b, Timm50, Rps16, Paf1, Med29, Samd4b, Sycn, Pak4, Fbxo27, Fbxo17, Mrps12, Sars2, Hnrnpl, Ech1, Lgals7,
Capn12, Actn4, Map4k1, Eif3k, Fam98c, ENSMUSG00000099098, Ggn, Catsperg1, Kcnk6, Yif1b, Spint2, Ppp1r14a, Gm44632, Sipa1l3, ENSMUSG00000100111, Zfp30, Zfp790, Zfp940, Gm26554, Zfp383, Zfp74, ENSMUSG00000063623, Zfp568, Gm26920, Zfp566,
Zfp260, Zfp382, Zfp146, Gm5113, Capns1, Gm26810, Tbcb, Polr2i, 1700020L13Rik, Wdr62, Alkbh6, E130208F15Rik, ENSMUSG00000109049, Nfkbid, Nphs1, Kirrel2, Prodh2, Arhgap33, Hspb6, Proser3, Mir9769, Lin37, Psenen, U2af1l4, Gm49396,
Cox6b1, Rbm42, Haus5, Gm21982, Tmem147, Tmem147os, Dmkn, Krtdap, Lsr, Fam187b, Fxyd3, Gramd1a, Pdcd2l, Lsm14a, ENSMUSG00000108732, Gm44837, Kctd15, Chst8, Pepd, Gm35611, Cebpa, Rhpn2, Cep89, Faap24, Rgs9bp,
Pdcd5, Dpy19l3, Zfp507, E130304I02Rik, Ccne1, 1600014C10Rik, Plekhf1, Pop4, Gm28453, Zfp619, Gm33989, AI987944, Gm17102, 2610021A01Rik, Zfp788, Zfp141, Zfp715, Gm44816, Vsig10l, Zfp719, Ctu1, ENSMUSG00000108783, Klk10, 1700028J19Rik, 2410002F23Rik,
Gm28496, Clec11a, Shank1, 1700008O03Rik, Syt3, Kcnc3, ENSMUSG00000109491, Gm18256, 2310016G11Rik, Myh14, Atf5, ENSMUSG00000074141, Nup62, Akt1s1, Tbc1d17, Mir707, Fuz, Cpt1c, Irf3, Bcl2l12, Rras, Prr12, Fcgrt, Rpl13a, Gm45713,
Flt3l, Pih1d1, Aldh16a1, Tead2, Slc6a21, Trpm4, Lin7b, Kcna7, Ntf5, Gys1, Ruvbl2, Nucb1, Plekha4, Ppp1r15a, Bcat2, Fgf21, Fut1, Fut2, Dbp, Sphk2, Rpl18, ENSMUSG00000003271, Cyth2, Gm45444, Grwd1,
ENSMUSG00000110020, Tmem143, Syngr4, Odad1, ENSMUSG00000109673, Saal1, Gtf2h1, Hps5, Ldha, Spty2d1, Gm32031, Tmem86a, Gm45474, Zdhhc13, E2f8, Gm2788, Nav2, Fancf, Nipa2, ENSMUSG00000087178, Ube3a, Gm27252, Klf13, Mphosph10, Mcee,
Tars3, Tm2d3, Pcsk6, Gm20684, Snrpa1, Selenos, Gm45081, Gm44752, ENSMUSG00000109039, Asb7, Lins1, Cers3, Lysmd4, 1700112J16Rik, Mef2a, ENSMUSG00000109329, Lrrc28, Ttc23, Synm, Gm45102, Gm37620, ENSMUSG00000097530, Gm44725, Rgma, A730056A06Rik,
Gm44645, Gm44686, Chaserr, Gm26176, ENSMUSG00000098303, Akap13, AU020206, Klhl25, Mrps11, Mrpl46, Det1, ENSMUSG00000108791, Aen, Isg20, Fanci, Polg, ENSMUSG00000108599, Kif7, Pex11a, Wdr93, Anpep, Ap3s2, ENSMUSG00000097699, Zfp710, Gm45203,
Idh2, Sema4b, Cib1, Gdpgp1, Ttll13, Vps33b, Prc1, Rccd1, Unc45a, Man2a2, Furin, Gm44851, Gm15880, Wdr73, Nmb, Sec11a, Zfp592, Gm44899, Ndufs6b, Rps17, 2900076A07Rik, Whamm, Homer2, Ramac, 3110040N11Rik,
Gm45845, Gm45016, Gm45867, Hdgfl3, Adamtsl3, Efl1, Saxo2, ENSMUSG00000109383, Mex3b, Gm44723, Gm45838, Mesd, Gm49493, Abhd17c, ENSMUSG00000097016, Zfand6, 2610206C17Rik, Rab38, Tmem135, Gm44995, Fzd4, Prss23, Me3, ENSMUSG00000092071, Hikeshi,
Eed, E230029C05Rik, Picalm, 2310010J17Rik, Ccdc83, Ccdc89, Crebzf, Tmem126a, Gm44907, Tmem126b, Ankrd42, Gm37008, Pcf11, Rab30, ENSMUSG00000074024, Ddias, Prcp, ENSMUSG00000108628, Gm22226, Nars2, C230038L03Rik, Usp35, Kctd21, Alg8, Kctd14,
Ints4, Rsf1, Aamdc, Aqp11, Pak1, Acer3, Tsku, Lrrc32, Emsy, Thap12, ENSMUSG00000086477, Gm33882, Dgat2, Map6, Gm45591, Serpinh1, Gdpd5, Klhl35, ENSMUSG00000097974, Gm15635, Xrra1, Spcs2, ENSMUSG00000108985, Pold3, Lipt2,
Kcne3, Ppme1, C2cd3, ENSMUSG00000099137, Ucp2, Coa4, Mrpl48, Rab6a, Plekhb1, Relt, Arhgef17, P2ry2, Fchsd2, Stard10, Inppl1, ENSMUSG00000073985, Anapc15, Il18bp, Xntrpc, Rnf121, Xndc1, Art5, Pgap2, Rhog, Stim1,
Rrm1, Trim6, Fhip1b, Gm45885, Cavin3, Gm45667, Smpd1, Trim3, Arfip2, ENSMUSG00000089847, Gm45799, Tpp1, Mrpl17, Syt9, Ppfibp2, Nlrp10, ENSMUSG00000109107, Lmo1, Stk33, Rpl27a, Snora3, Dennd2b, Akip1, Tmem9b, 4930431P19Rik,
Nrip3, Scube2, Ipo7, Wee1, Swap70, Sbf2, Adm, Ampd3, Eif4g2, Zbed5-ps, ENSMUSG00000109808, Galnt18, Dkk3, Mical2, Parva, ENSMUSG00000085049, Tead1, ENSMUSG00000085945, ENSMUSG00000106046, Gm5599, Bmal1, Btbd10, Far1, Rras2, Copb1,
Psma1, Plekha7, Snord14a, Rps13, Gm44777, Pik3c2a, ENSMUSG00000108461, Nucb2, Xylt1, Arl6ip1, Smg1, 4930583K01Rik, Syt17, Itpripl2, Coq7, Ccp110, Vps35l, Knop1, Iqck, Thumpd1, Lyrm1, Dcun1d3, Uqcrc2, Gm45112, Eef2k,
Gm15774, Slc68a2, Cdr2, Gm45137, ENSMUSG00000053081, Usp31, Scnn1g, Dctn5, Palb2, Rbbp6, ENSMUSG00000108452, Tnrc6a, Arhgap17, 3100003L05Rik, Nsmce1, Il4ra, Katnip, Gtf3c1, Xpo6, Sbk1, Nfatc2ip, Rabep2, Sh2b1, Atxn2l, Eif3c,
Gm25579, Nupr1, Bola2, Slx1b, Coro1a, Mapk3, Aldoa, Gm44856, Gm57854, Taok2, Tmem219, Sez6l2, Asphd1, Pagr1a, Pagr1b, Prrt2, Cd2bp2, Mylpf, Tbc1d10b, Zfp553, Dctpp1, Sephs2, Gm44729, Zfp768, Zfp764l1,
Zfp688, Zfp689, B130055M24Rik, Prr14, Fbrs, Tmem265, Rnf40, Cfap119, Gm39090, Bcl7c, Mir762, Ctf1, Fbxl19, Orai3, Setd1a, Hsd3b7, Gm45204, Zfp668, Prss8, Prss36, Fus, Pycard, Gm45205, Trim72, ENSMUSG00000087530,
Zfp696, Rgs10, Tial1, Gm32816, ENSMUSG00000108626, Bag3, Gm44674, Mcmbp, Wdr11, Fgfr2, Ate1, ENSMUSG00000099232, Nsmce4a, Tacc2, ENSMUSG00000050189, Htra1, Cdcp3, 2310057M21Rik, Acadsb, Ikzf5, Hmx2, Gm15677, Chst15, Gm44892, Eef1akmt2,
Abraxas2, Zranb1, Ctbp2, Edrf1, Uros, Bccip, Dhx32, Fank1, Dock1, Insyn2a, Ptpre, Mgmt, Ppp2r2d, Mapk1ip1, Bnip3, Gm9358, Stk32c, Pwwp2b, Inpp5a, Nkx6-2, Cfap46, Mir6401, Spef1l, Echs1, Mtg1,
Zfp941, Urah, Bet1l, Ric8a, Sirt3, Psmd13, Ifitm2, Gm45717, B4galnt4, Pkp3, Ano9, Ptdss2, Rnh1, Hras, Lrrc56, Rassf7, Mir210, Tmem80, Deaf1, Eps8l2, Gatd1, Slc25a22, Cracr2b, Cd151, Gm10575,
Tspan4, Chid1, Ap2a2, Tollip, Brsk2, Mob2, Dusp8, ENSMUSG00000109958, Ifitm10, Ctsd, Syt8, Mrpl23, Cd81, R74862, Tssc4, Nap1l4, Tnfrsf22, Tnfrsf23, Osbpl5, Mrgpre, Nadsyn1, Dhcr7, Gm44999, Shank2, Ppfia1,
ENSMUSG00000073778, Fadd, Gm44929, LTO1, Bc1, Ccnd1, Mrgprf, Arhgef18, Gm44775, Pex11g, Zfp358, Mcoln1, Pnpla6, Rps23rg1, Xab2, Pet100, Stxbp2, Lrrc8e, Map2k7, Gm49320, Snapc2, Ctxn1, Cers4, Zfp958, ENSMUSG00000108941,
Efnb2, ENSMUSG00000040467, Abhd13, Lig4, Gm44956, Irs2, 9530052E02Rik, ENSMUSG00000085573, Col4a1, Col4a2, Rab20, ENSMUSG00000096957, Naxd, Cars2, Ing1, Ankrd10, Mir7238, Gm45592, Tubgcp3, 4931415C17Rik, Cul4a, Pcid2, Lamp1, Slc9d1, Dcun1d2,
ENSMUSG00000107742, Tfdp1, Gm7669, Upf3a, Erich1, ENSMUSG00000074461, Cln8, Arhgef10, Kbtbd11, Mcph1, Agpat5, Spag11a, Gm10060, Gm21769, 2610005L07Rik, Defb1, Nek5, Nek3, Ckap2, Vps36, Thsd1, ENSMUSG00000090007, Slc25a15, 1810012K16Rik, Mrps31,
Gm45453, Smim19, Slc20a2, Vdac3, Ikbkb, Plat, Ap3m2, ENSMUSG00000054822, Kat6a, Gm15816, Golga7, Gm45412, Tcim, Adam9, Tm2d2, Plekha2, ENSMUSG00000110148, 5430421F17Rik, Gm39147, Gm45237, Fgfr1, Letm2, ENSMUSG00000043794, Nsd3, Ddhd2,
Gm17484, Lsm1, Bag4, Ash2l, Fnta, Gm45411, Rnf170, Hook3, Gm45692, 2310008N11Rik, ENSMUSG00000110345, Zfp703, ENSMUSG00000109603, Adgra2, Rab11fip1, Rnf122, Pofut3, Nrg1, Ppp2cb, Gtf2e2, ENSMUSG00000049476, Dctn6, Leprotl1, Saraf, Tnks,
ENSMUSG00000054247, Ppp1r3b, Gm45469, Mfhas1, Gm16793, Gm38414, Lonrf1, Trmt9b, Dlc1, Tusc3, Fgf20, Micu3, Mir7666, Zdhhc2, Vps37a, Cnot7, Slc7a2, B430010I23Rik, Mtus1, Pcm1, Fat1, ENSMUSG00000110409, Cyp4v3, Tlr3, Gm45542,
Ufsp2, Cfap96, Lrp2bp, Ankrd37, Cfap97, Slc25a4, Acsl1, Casp3, Primpol, Irf2, Gm16675, Stox2, Rwdd4a, Trappc11, Ing2, ENSMUSG00000074357, Cdkn2aip, Tenm3, ENSMUSG00000100706, Spcs3, Hpgd, Fbxo8, Cep44, Hpf1, Clcn3,
ENSMUSG00000045746, Sh3rf1, Palld, Tll1, Cpe, Msmo1, Gm45345, Naf1, 1700125H03Rik, Ints10, Gm10033, Zfp868, Zfp964, Zfp963, Atp13a1, Zfp866, Cilp2, Ndufa13, Tssk6, Yjefn3, Borcs8, Rfxank, ENSMUSG00000079033, Slc25a42, Homer3,
Upf1, Crtc1, Klhl26, Crlf1, Rex1bd, Uba52, Kxd1, Ell, Isyna1, Lsm4, Jund, ENSMUSG00000080058, Iqcn, Mpv17l2, Ifi30, ENSMUSG00000110575, Arrdc2, Kcnn1, Rpl18a, Map1s, Myo9b, Haus8, Use1, Ocel1, Nr2f6,
Babam1, Ushbp1, Ankle1, Abhd8, Mrpl34, Gtpbp3, Bst2, Pgls, Unc13a, Jak3, Zfp961, Tpm4, Rab8a, Gm16091, Ap1m1, Calr3, 1700030K09Rik, Mir7068, Cherp, Slc35e1, ENSMUSG00000097000, Tmem38a, Smim7, Large1, Tom1,
Gm45822, Rasd2, Nr3c2, Arhgap10, ENSMUSG00000097882, Ednra, 1700092C02Rik, Slc10a7, Gm2253, Lsm6, Smad1, Gm8079, Smarca5, Gab1, ENSMUSG00000109587, Usp38, Il15, Rnf150, Tbc1d9, ENSMUSG00000074228, Elmod2, Scoc, Ndufb7, Tecr, Dnajb1,
Gipc1, Ptger1, Ddx39a, Adgrl1, Prkaca, Mir8111, Dcaf15, Gm26887, Gm37352, Mri1, Yju2b, Gm50464, Lyl1, G430095P16Rik, Nfix, Gadd45gip1, Farsa, Rnaseh2a, Prdx2, Thsd8, ENSMUSG00000118643, Hook2, Trir, Get3, Tnpo2,
Fbxw9, A230103J11Rik, Dhps, Wdr83, Wdr83os, Man2b1, ENSMUSG00000110386, Vps35, Orc6, Gpt2, Dnaja2, Itfg1, Phkb, Lonp2, N4bp1, ENSMUSG00000098434, Cbln1, Gm2694, Cnep1r1, Tent4b, Brd7, Nod2, Cyld, Sall1, Tox3,
Chd9, Gm45640, Gm6658, Rbl2, Aktip, ENSMUSG00000046413, Irx3, Crnde, Irx5, Mmp2, ENSMUSG00000080613, Nudt21, Ogfod1, Mt2, Gm45774, Mt1, Nup93, Herpud1, Gm15890, Nlrc5, ENSMUSG00000097194, Psme3ip1, Rspry1, Arl2bp, Cx3cl1,
Polr2c, Dok4, Adgrg1, Katnb1, Kifc3, Usb1, Zfp319, Mmp15, Cfap20, Setd6, Cnot1, 4930513N10Rik, Slc38a7, Cdh11, Gm45277, Tk2, Cklf, Cmtm3, Dync1li2, ENSMUSG00000110630, Terb1, Nae1, Ca7, Ces2e, Ces2g,
Cbfb, ENSMUSG00000064494, Tradd, Fbxl8, Hsf4, Matcap1, ENSMUSG00000110611, E2f4, Elmo3, Tmem208, Fbxl9, Fhod1, Slc9a5, Tppp3, Zdhhc1, Hsd11b2, Atp6v0d1, ENSMUSG00000104168, Ctcf, Pard6a, Acd, Enkd1, 4933405L10Rik, Gfod2, Tsnaxip1,
Ranbp10, Thap11, Nutf2, ENSMUSG00000110586, Edc4, Pskh1, Psmb10, Dus2, Ddx28, Nfatc3, Pla2g15, Slc7a6, Smpd3, ENSMUSG00000054069, Cdh3, 1110028F18Rik, Cdh1, Pdf, Terf2, Mir7075, ENSMUSG00000102271, Cyb5b, Nfat5, Nqo1, Wwp2,
Rps26-ps1, Gm45900, Psmd7, Zfhx3, Zfp821, Atxn1l, Ap1g1, Marveld3, Zfp612, Cmtr2, Vac14, Mtss2, ENSMUSG00000090039, Il34, ENSMUSG00000085068, Fcsk, St3gal2, Ddx19a, Ddx19b, Aars1, Pdpr, ENSMUSG00000084808, Glg1, Rfwd3, Fa2h,
Wdr59, Znrf1, Ldhd, Bcar1, Tmem170, Chst5, Gabarapl2, Mon1b, Nudt7, ENSMUSG00000090217, Maf, Cmc2, Cenpn, 1700030J22Rik, Plcg2, Sdr42e1, Hsd17b2, Cdh13, Hsbp1, Mlycd, Osgin1, Mbtps1, Dnaaf1, Hsdl1, ENSMUSG00000110453,
Klhl36, Usp10, ENSMUSG00000092329, 6430548M08Rik, Gse1, ENSMUSG00000097702, Clmb, Cox4i1, Emc8, Gm27021, Irf8, Mthfsd, Fbxo31, Map1lc3b, Zcchc14, Gm37497, Banp, Gm27011, Zfp469, ENSMUSG00000110656, Snai3, Rnf166, Ctu2, Piezo1, Gm45894,
Ankrd11, 2810013P06Rik, Spg7, Rpl13, ENSMUSG00000064450, Cpne7, Spata2l, ENSMUSG00000097637, Vps9d1, Zfp276, Spire2, Mc1r, Def8, Afg3l1, Dbndd1, Drc4, Rhou, Rab4a, Nup133, Gm45890, Abcb10, Pgbd5, Trim67, Sprtn, Exoc8,
Egln1, Tsnax, Ntpcr, Map3k21, Kcnk1, Coa6, Tarbp1, Gm26759, Rbm34, Pard3, Nrp1, Mir1903, Itgb1, Zfp1006, Gm11168, Gm10715, Alkbh8, Cwf19l2, Kbtbd3, Aasdhppt, Dync2h1, Dcun1d5, Tmem123, Birc3, Yap1,
Gm45494, ENSMUSG00000111061, Cep57, Fam76b, 1700019J19Rik, Sesn3, Endod1, Cwc15, Kdm4d, Amotl1, ENSMUSG00000111085, Vstm5, Med17, Bkgd, Taf1d, Cep295, Smco4, Deup1, Chordc1, Zfp560, ENSMUSG00000110910, Zfp26, Zfp426, Fbxl12os, Gm48069,
Fbxl12, Ubl5, Pin1, Dnmt1, Mrpl4, Icam1, Gm26592, Raver1, ENSMUSG00000086016, ENSMUSG00000111497, ENSMUSG00000097439, Keap1, Cdkn2d, Ap1m2, Slc44a2, Dnm2, Tmed1, Yipf2, Timm29, Smarca4, Kank2, Dock6, Rab3d, Ccdc159, Tmem205,
Swsap1, Prkcsh, Odad3, Zfp653, Gm16845, Gm49318, Cnn1, Elof1, ENSMUSG00000111856, Acp5, Pigyl, 1810064F22Rik, Zfp810, Dpy19l1, Gm47772, Herpud2, Gm29642, Septin7, Glb1l2, Acad8, Thyn1, Vps26b, Ncapd3, Igsf9b, Gm48901,
Ntm, Zbtb44, ENSMUSG00000111673, St14, Aplp2, Prdm10, 4930517E14Rik, Gm31408, Gm18820, Gm31497, Arhgap32, Tirap, Srpra, Foxred1, Rpusd4, Sir2l1, ENSMUSG00000066771, Hyls1, Pate2, Chek1, Fez1, Pknox2, Tmem218, Slc37a2, Gm48081,
Ccdc15, Msantd2, Siae, Spa17, Tbrg1, Zfp202, Hspa8, Ubash3b, Gm48710, Mir100hg, ENSMUSG00000111462, Mir125b-1, Gm28119, Sc5d, Tbcel, Gm47931, Arhgef12, Tlcd5, Pou2f3, Trim29, Gm36799, Nectin1, Gm30373, Thy1, Usp2,
ENSMUSG00000111415, C1qtnf5, Mcam, ENSMUSG00000097617, Nlrx1, Hinfp, C2cd2l, H2ax, ENSMUSG00000105072, Gm48853, Hyou1, ENSMUSG00000111088, Upk2, ENSMUSG00000060380, Bcl9l, Gm47205, Gm47232, Phldb1, Gm47239, Gm24166, Arcn1, Tmem25, Gm48702, Kmt2a, ENSMUSG00000110773,
Ube4a, Mpzl3, Gm48840, Gm47596, Scn4b, Gm20612, Tmprss13, Lncbate3, Fxyd6, 4833428L15Rik, Cep164, Pcsk7, Rnf214, Pafah1b2, Bud13, Gm47141, ENSMUSG00000111669, Cadm1, Gm47197, Gm47215, Rexo2, Zbtb16, Usp28, Zw10, ENSMUSG00000105991,
Ttc12, Plet1, Pts, Gm47077, Pih1d2, Nkapd1, Dixdc1, 2310030G06Rik, Cryab, Hspb2, Fdxacb1, Cfap68, Ppp2r1b, Gm25558, Sik2, Fdx1, Rdx, Zc3h12c, Ddx10, Poglut3, 4930550C14Rik, Acat1, Cul5, Gm16124, Slc35f2,
Tnfaip8l3, Cib2, Idh3a, ENSMUSG00000110867, Dnaja4, Ireb2, Hykk, Psma4, AY074887, Ube2q2, Fbxo22, Etfa, Rcn2, Pstpip1, Tspan3, Hmg20a, Peak1, Gm47175, Lingo1, Cspg4, Cimap1c, Snx33, Imp3, Snupn, ENSMUSG00000074284,
Sin3a, Man2c1, Man2c1os, Neil1, Prmt2ip, Rpp25, Cox5a, Ulk3, Cyp1a1, Edc3, Pml, Stoml1, Loxl1, 4930461G14Rik, Cd276, ENSMUSG00000103486, Nptn, Hcn4, Adpgk, Bbs4, Arih1, Hexa, Celf6, Parp6, Pkm,
Gramd2a, Myo9a, Senp8, Lrrc49, ENSMUSG00000095956, Uaca, ENSMUSG00000111147, Rplp1, Kif23, Anp32a, Cln6, Pias1, Map2k5, Smad3, Gm36033, Smad6, Rpl4, Zwilch, Tipin, Rab11a, Dennd4a, Hacd3, ENSMUSG00000095738, Parp16, Clpx,
Pdcd7, Spg21, Rbpms2, Zfp609, Csnk1g1, Trip4, Ppib, Snx22, Snx1, Ciao2a, Aph1b, BC050972, Rab8b, Rps27l, Lactb, ENSMUSG00000089450, Tpm1, Gm10646, Rora, Anxa2, Bnip2, Gm28731, Gtf2a2, ENSMUSG00000111043, Sltm,
Mindy2, Gm10642, Adam10, Aqp9, Polr2m, Myzap, Cgnl1, Gm27152, Tcf12, Zfp280d, Gm27253, Mns1, Rfx7, 4930509E16Rik, ENSMUSG00000104273, Prtg, Ccpg1, Pierce2, Unc13c, Atosa, Mapk6, 4933433G15Rik, Leo1, Tmod3, Lysmd2,
Scg3, Sack1b, Lrrc1, ENSMUSG00000099094, Gm47789, Gclc, Elovl5, Fbxo9, Cilk1, ENSMUSG00000065037, C920006O11Rik, Mto1, Gm17324, Eef1a1, Slc17a5, Cd109, Col12a1, Cox7a2, Cdc50a, 4930429F24Rik, Phip, ENSMUSG00000111774, Hmgn3, Gm29054, Sh3bgrl2,
Ttk, Bckdhb, Gm36278, Gm26146, Tent5a, Gm36927, Ibtk, ENSMUSG00000103715, Gm22830, Tpbg, ENSMUSG00000056031, Ube3d, Dop1a, Rwdd2a, Pgm3, Me1, A330041J22Rik, Cyb5r4, Cep162, Gm28231, Nt5e, Snx14, Syncrip, Snhg5, Zfp949,
9430037G07Rik, 9330159M07Rik, Gm26611, Morf4l1, Gm37477, Plod2, Dipk2a, U2surp, Gm28424, Pcolce2, Gm16127, ENSMUSG00000100825, Trpc1, Gk5, Tfdp2, Atp1b3, Rnf7, ENSMUSG00000102097, Pxylp1, Slc25a36, Gm37113, Copb2, ENSMUSG00000051074, Faim, Pik3cb,
Esyt3, Gm28087, Mras, Armc8, Dzip1l, Il20rb, Nck1, Stag1, Msl2, Ppp2r3a, Gm28979, ENSMUSG00000100807, Cep63, Anapc13, Gm36957, Ryk, Slco2a1, Gm22595, Srprb, Topbp1, Cdv3, 5830418P13Rik, Gm47328, Nphp3, Gm33054,
Ackr4, Gm47000, Dnajc13, Acp3, Gm28548, Nudt16, Aste1, Nek11, Pik3r4, Wdr82, Alas1, Gm33564, Poc1a, Dusp7, Rpl29, Acy1, Parp3, Rrp9, Tex264, Rad54l2, Dcaf1, Rbm15b, Manf, ENSMUSG00000090207, Mapkapk3,
Cish, Gm17040, 6430571L13Rik, Cacna2d2, Tmem115, Rassf1, ENSMUSG00000102300, Hyal2, Gm9917, Hyal3, Naa80, ENSMUSG00000102324, Sema3f, Rbm6, Mon1a, Mst1r, Inka1, Ip6k1, 4930535L15Rik, Amigo3, Apeh, 4930447F24Rik, Dag1, Rhoa, Tcta,
Gpx1, Gm37401, Klhdc8b, Ccdc71, Lamb2, Usp19, Qrich1, Impdh2, Ndufaf3, ENSMUSG00000092915, ENSMUSG00000103103, Mir191, Dalrd3, Wdr6, Gm49209, Arih2, Slc25a20, Prkar2a, Ip6k2, Celsr3, Slc26a6, Uqcrc1, Shisa5, ENSMUSG00000025646, Nme6,
ENSMUSG00000070282, Camp, Cdc25a, Map4, Dhx30, Smarcc1, Gm42638, Scap, Kif9, Klhl18, Setd2, Nradd, Nbeal2, Gm42470, Als2cl, Tmie, Cripto, Mlh1, Epm2aip1, Pdcd6ip, 4930520O04Rik, Glb1, Tmppe, Cnot10, Cmtm8,
Stt3b, ENSMUSG00000080636, Tgfbr2, Gm31410, Gm16295, Ctdspl, Gm2415, Plcd1, Oxsr1, Myd88, Acaa1a, Acvr2b, Exog, 4930516B21Rik, Gorasp1, Ttc21a, Csrnp1, ENSMUSG00000111639, Slc25a38, Rpsa, Gm38642, Rpl14, ENSMUSG00000110730, Ctnnb1, Trak1,
Cck, Vipr1, Lyzl4, Sec22c, Ss18l2, Nktr, Zbtb47, ENSMUSG00000097820, ENSMUSG00000092042, Higd1a, ENSMUSG00000111079, Pomgnt2, ENSMUSG00000111873, Snrk, Abhd5, Tcaim, 1110059G10Rik, Kif15, Tmem42, Gm9856, Gm49323, Gm47159, Cdcp1, Scp2-ps2, Lars2,
Limd1, Sacm1l, Lztfl1, Fyco1, Syp, Plp2, Gpkow, Wdr45, Gm45208, Ccdc120, Slc35a2, Pqbp1, Timm17b, Hdac6, Gm6787, Wdr13, Ebp, Rpgr, Tspan7, Atp6ap2, 1810030O07Rik, Med14, Gm14634, 5730405O15Rik, Usp9x,
Ddx3x, Fundc1, Kdm6a, Rp2, Jade3, Uba1, Cdk16, Elk1, Uxt, A230072C01Rik, Wdr44, Il13ra1, Akap17b, Steep1, Ube2a, Nkap, Lamp2, Cul4b, C1galt1c1, Xiap, Stag2, Ocrl, Zdhhc9, Utp14a, Bcorl1,
Elf4, Slc25a14, Gpc4, Hprt1, ENSMUSG00000087365, Rtl8a, Ints6l, Fhl1, Htatsf1, Fgf13, Atp11c, Fmr1, ENSMUSG00000098736, Ids, Eola1, Tmem185a, Mamld1, Mtm1, Cd99l2, ENSMUSG00000094123, Vma21, Prrg3, Cetn2, Nsdhl, Zfp185,
Mir2137, Zfp275, Haus7, Dusp9, Bcap31, Abcd1, Idh3g, Ssr4, Pdzd4, L1cam, Hcfc1, Flna, Emd, Rpl10, Dnase1l1, Tafazzin, Atp6ap1, Fam50a, Plxna3, Ikbkg, G6pdx, Dkc1, F8, Fundc2, Mtcp1,
Brcc3, Cmc4, Vbp1, Pls3, Dmd, Tab3, Gk, Pola1, Pdk3, Eif2s3x, Klhl15, Fam90a1b, Apoo, Maged1, Gspt2, Spin4, Zc4h2, Las1l, Msn, Eda2r, Ophn1, Yipf6, Stard8, Efnb1, Gm14809,
Eda, Dlg3, Zmym3, Pin4, Ercc6l, Rps4x, Hdac8, ENSMUSG00000098743, Rlim, Abcb7, Uprt, Zdhhc15, 5530601H04Rik, Atrx, Magt1, Atp7a, Pgk1, Gm14833, Chmp1b2, Tent5d, Brwd3, 2810403D21Rik, Hmgn5, Sh3bgrl, Apool,
Pof1b, Cenpi, Timm8a1, Zmat1, Gprasp1, Armcx5, Tceal1, Morf4l2, BC065397, Tbc1d8b, Tsc22d3, Nxt2, Acsl4, Tmem164, Alg13, Lhfpl1, Amot, Vcf2, Apex2, Maged2, Tsr2, Phf8, ENSMUSG00000083379, Huwe1, Ribc1,
Smc1a, Iqsec2, Kantr, Tspyl2, Gpr173, 3010001F23Rik, Spin2c, Sat1, Rps6ka3, Eif1ax, Bclaf3, Sh3kbp1, Pdha1, Cdkl5, Gm15201, Rbbp7, Syap1, Ap1s2, Ca5b, Siah1b, Gm22023, Piga, Fancb, Mospd2, Rab9,
Tceanc, Gm1720, Prps2, Msl3, Arhgap6
